Organism: Danio rerio
Source: Gene Ontology annotations
Aspect: molecular function
Evidence codes: IBA biological aspect of ancestor; IEA electronic annotation; ISS sequence or structural similarity

Genes annotated directly (5):
- cycsb (cytochrome c, somatic b): enables, IEA; IBA
- fdx1 (ferredoxin 1): enables, IBA
- fdx1b (ferredoxin 1b): enables, IBA
- fdx2 (ferredoxin 2): enables, ISS; IBA
- ndor1 (NADPH dependent diflavin oxidoreductase 1): enables, ISS

Genes annotated directly: enables, IEA (4):
sdhc, ciapin1, mt-co3, sdhb

Further genes annotated to more specific terms (12):
mt-co1, cox5ab, ndufs7, ndufs8b, cox6c, ndufs2, mt-nd1, mt-nd5, mt-nd2, mt-nd4, aifm2, mt-nd3

GO term: electron transfer activity
A molecular function representing the directed movement of electrons from one molecular entity to another, typically mediated by electron carriers or acceptors, resulting in the transfer of energy and/or the reduction-oxidation (redox) transformation of chemical species. This activity is fundamental to various biological processes, including cellular respiration and photosynthesis, as well as numerous enzymatic reactions involved in metabolic pathways.
Identifier: GO:0009055
Parent terms: is a molecular_function
Child terms with annotated genes: cytochrome-c oxidase activity (4); electron-transferring-flavoprotein dehydrogenase activity (1); NADH dehydrogenase (ubiquinone) activity (8)
